Organism: Candida albicans SC5314
Source: Candida Genome Database phenotype annotations

Genes whose perturbation gives this phenotype (3):
- PHO4 (phosphate-sensing transcription factor): null, homozygous diploid, systematic mutation set PMID:27458452
- GIS2 (mRNA-binding translational activator): null, homozygous diploid, systematic mutation set, strongly sensitive PMID:20041210
- ECM33 (Ecm33p): null, homozygous diploid, classical genetics PMID:26870022

Phenotype: hyperosmotic stress resistance: decreased (glucitol)
Parent terms: is a hyperosmotic stress resistance: decreased
